# BL1038 (RCOR1)

Organism: Homo sapiens
Source: Harmonizome dataset NURSA Protein Complexes
Set type: protein complex
Association: protein-protein complex associations by identification of protein in complex recovered using IP-MS
Measurement: protein complex by immuno-precipitation followed by mass spectrometry

Genes (141):
POLDIP3, U2AF1, CSF1R, PTBP1, DEK, DDX3X, HSPA5, FHL3, HRNR, TUBB2A, RENBP, TUBB, SCNN1G, KDM1A, MATR3, PARP1, HDLBP, MRTFB, DDX46, POLR1A, RIF1, CHD8, ERCC3, TUBB6, RFC4,
HSP90AB1, EEF1A1, RBM39, EXOC6B, TRIP13, ARID1A, CKAP5, UHRF2, CCT7, RPL11, FAM193A, SEPTIN9, HSPA8, RFC3, ATP10B, MAPRE1, RBMX, RFC2, RUVBL1, NUMA1, CCAR2, NELFCD, ADD3, SMARCA4, RPRD2,
DDX17, LMNA, CUL4A, NPM1, PCBP2, ICAM1, POLR1C, MAD1L1, RFC5, POLR1B, GTF2I, HLTF, DNAH5, TOP2B, IREB2, SEPTIN2, MED30, MAD2L1, CLASP2, NDUFV1, AKAP13, DHX15, ACAA1, BTBD16, RPA1,
HCFC1, TUBB4B, KIF23, ARHGEF2, RUVBL2, HSPA1B, MAP2K1, TCOF1, TUBA3E, EIF4A1, PTBP2, NDRG1, ADD1, GTF3C5, PCBP1, RCOR1, SMARCC2, QKI, TOP1, MAP2K7, POLR1E, NUDC, DNM3, HDAC7, NIBAN2,
RAD51, MORC2, HSPA6, DDX39A, ACTG1, ACTBL2, GATAD2B, EEA1, RPL24, RACGAP1, DSP, RCN1, HSPA1L, EIF4A3, QSER1, ACTL6A, DNM2, SMARCB1, RPL8, DCD, DDX47, HSPB1, HSP90AA1, PRPH, DDX5,
HSPA2, TOP2A, NOP56, CDK3, PBRM1, POLR2E, KIF5C, ACTG2, HDAC1, HNRNPK, TARDBP, JUP, ZMAT2, EEF1A2, SH3GL1, MOB1A
